GO term: double-strand break repair via break-induced replication
Species: Dictyostelium discoideum
Database: Gene Ontology annotations
Description: The error-free repair of a double-strand break in DNA in which the centromere-proximal end of a broken chromosome searches for a homologous region in an intact chromosome. DNA synthesis initiates from the 3' end of the invading DNA strand, using the intact chromosome as the template, and progresses to the end of the chromosome.
Identifier: GO:0000727
Parent terms: is a double-strand break repair via homologous recombination
Aspect: biological process
Evidence codes: IBA biological aspect of ancestor; IEA electronic annotation

Genes annotated directly (3):
- DDB_G0284175 (hypothetical protein): involved in, IBA; IEA
- DDB_G0284227 (hypothetical protein): involved in, IBA; IEA
- DDB_G0284387 (hypothetical protein): involved in, IBA; IEA

Genes annotated directly: involved in, IBA (11):
cdc45 DDB_G0284139 gins2 gins4 mcm2 mcm3 mcm4 mcm5 mcm6 mcm7 mus81
